Organism: Xenopus tropicalis
Source: Alliance of Genome Resources disease annotations
Evidence codes: IEA electronic annotation

Associated genes (1):
- znf292 (zinc finger protein 292): implicated via orthology, IEA based on ZNF292 (Hsa)

Disease: autosomal dominant intellectual developmental disorder 64
An autosomal dominant intellectual developmental disorder characterized by mildly to severely impaired intellectual development (ID) with speech delays that has material basis in heterozygous mutation in the ZNF292 gene on chromosome 6q14.
Identifier: DOID:0061037
Synonyms: autosomal dominant mental retardation 64; MRD64
Parent terms: is a autosomal dominant intellectual developmental disorder
